# SIM2 (SIM bHLH transcription factor 2)

Organism: Homo sapiens
Source: ChEA3 tissue library, prostate
Content: genes co-expressed with the factor in samples of this tissue

Co-expressed genes (300):
FARP1, REPS2, MYBPC1, RP11-188C12.2, SIPA1L3, ITPR2, ANO7, CAMKK2, ABI2, RNF43, HECTD4, PROB1, SPDYE16, PNPLA7, KLK4, ZNF814, PLIN5, RREB1, ARID1B, ZNF875, SLC22A23, CUX2, PTPRN2, COBLL1, BBS5,
NSUN7, GREB1, DIP2A, PRR34, CHD6, AAK1, KDM4B, DOP1B, RFX3, TRAPPC12, PHF21B, MAPK10, ZBTB16, NEDD4L, EFCAB12, CNTNAP2, C2CD3, PIGL, SLC45A3, SHISA6, PARD3B, CREB3L1, PDZRN3, POLR2J3, AXIN2,
ZNRF3, SHANK2, AFDN, PSMG4, SIDT1, NT5DC3, TRPM4, ARHGAP8, ZNF587, MTMR3, MYH7B, C15orf40, RGPD5, ASPG, CFLAR, HIPK2, TNRC6B, RP11-192H23.4, MCF2L, ZKSCAN1, ZNF577, EHMT1, GLB1L3, METTL21A, DDX17,
CREB3L2, UTRN, ZNF587B, CICP14, GK5, ENTREP1, CSPG4P12, SNRNP70, KMT2D, UNC80, SORBS2, DNAH5, SDK2, RP11-5A19.5, TMEM178B, AFF1, PTP4A3, MON1B, TRPM8, SMG1P1, MZF1, SLC16A8, ATXN2, NKD1, WDR27,
LRIG1, OGT, FRMD4A, PPP1R9A, ACSS1, SPDYE2, CFAP44, RBM47, PDLIM5, AFF3, CA5B, VMAC, CECR2, UNC5C, PIAS2, ENOSF1, KLK2, FBXL8, SLC25A42, WDR93, LONRF2, ADPGK, URB1, KALRN, HDAC4,
SCIN, LRCH3, MAML3, ARHGEF7, FBXL20, SYT17, TCF7, LRRC37A4P, BCAS3, PLA2R1, TPO, COL28A1, DTX2P1, DIP2C-AS1, TTC3, RABEP2, SYT7, CTB-50L17.14, CHN2, LENG8, RP11-124L9.2, RP11-274B21.1, OGG1, FAM13C, FAM221A,
PLEKHM1P1, GTF2IRD2, POU5F2, DNAH1, PPM1H, HLA-DQA1, SMG1P3, NPIPB4, KANSL1, RAPH1, HPS4, ACOX3, SRRM2, PBOV1, ACSF3, SLC22A5, DPY19L2P2, GARRE1, CATSPER2, AC004980.7, LPP, HLCS, ZNF552, ZNF649, ZNF652,
PAPPA, LRRC37A3, SLC2A10, ZNF506, SLC27A1, POLN, RAB3B, RP11-124L9.1, AL136097.1, CCDC125, RP11-10O17.1, ZNF445, XBP1, GCC2, ZNF704, HELB, SNED1, ESRRG, GOLGA2P5, L3MBTL1, CDKL5, RAB3IP, ZNF841, BEND4, SLC22A20P,
ACTR3C, KMT2C, GMDS, LTO1, ADRB1, SEC16A, TAB3, MDM4, TSSC2, CHST12, AC005077.14, NWD1, TCAF2, DLGAP1, PHLDB3, VPS53, ZNF350, ERVW-1, DPY19L3, DOCK4, CRACR2A, NFIB, UBAP1L, KATNIP, NEIL1,
EP300, STXBP6, HOOK3, ZNF333, DMXL1, CLASP2, ZNF667, PHYKPL, MAU2, ZNF26, PXYLP1, ELK4, AC074141.3, FAM120B, SMAD2, RBM33, SZT2, BOC, HERC2P9, ATP8A1, ZZEF1, INO80D, TBC1D8, NR4A1, KIF13B,
EFHC1, NOPCHAP1, ZNF233, ANKMY1, ZFP36, BCAS1, MBD5, SLC4A4, ABCC4, AGAP1, SHPRH, DISC1, ALMS1, C2, CPLANE1, MYO15B, ZNF586, NUTM2G, CARINH, EP400P1, C9orf152, CNKSR3, TACC2, SMG1, SPDYE5,
NKTR, ZNF264, DNHD1, MACF1, THADA, RP11-308D16.2, COX5BP3, ATXN3, ZNF493, ZNF549, ANKRD36, LA16C-431H6.6, RP11-599B13.9, STAG3L3, ARL17B, ZBTB20, ANKS3, PLEKHA5, RP11-152F13.13, HSF4, ZNF589, FAM241A, LRP2BP, MLPH, RP11-216M21.1
